PDC (Homo sapiens): relations recorded in curated interaction databases

PDC interacts with CAMK2A (HPRD) [PMID 2394752]; CRX (HPRD) [PMID 10866677]; CUL4B (BioGRID) [PMID 28225217]; CYRIB (BioGRID) [PMID 33961781]; DCC (BioGRID) [PMID 33961781]; GRK2 (BioGRID/HPRD) [PMID 10884381]; PLXNC1 (BioGRID) [PMID 33961781]; PRKACA (HPRD) [PMID 2394752]; PSMC5 (BioGRID) [PMID 10753654, 15604093]; RNF123 (BioGRID) [PMID 29676528]; TSPY2 (BioGRID) [PMID 33961781]; YWHAZ (HPRD) [PMID 11287646].